microRNA: gga-miR-12270-5p
Species: Gallus gallus
Database: miRDB v6.0
Method: targets predicted by MirTarget, scored from 50 to 100; a score above 80 is most likely real

Predicted targets, score 80 to 90 (76):
- ABCG2 (ATP binding cassette subfamily G member 2)
- AKAP11 (A-kinase anchoring protein 11)
- ANKRD12 (ankyrin repeat domain 12)
- ASH1L (ASH1 like histone lysine methyltransferase)
- ASRGL1 (asparaginase like 1)
- ASTN2 (astrotactin 2)
- BOD1L1 (biorientation of chromosomes in cell division 1 like 1)
- CALM2 (calmodulin 2)
- CDK14 (cyclin dependent kinase 14)
- CLINT1 (clathrin interactor 1)
- CLTC (clathrin heavy chain)
- CNTD1 (cyclin N-terminal domain containing 1)
- COG2 (component of oligomeric golgi complex 2)
- CSDE1 (cold shock domain containing E1)
- CSPG4B (chondroitin sulfate proteoglycan 4B)
- DACH1 (dachshund family transcription factor 1)
- DENND3 (DENN domain containing 3)
- DIPK2A (divergent protein kinase domain 2A)
- DPYD (dihydropyrimidine dehydrogenase)
- EPHA3 (EPH receptor A3)
- EPHB2 (EPH receptor B2)
- ERC1 (ELKS/RAB6-interacting/CAST family member 1)
- ERCC6 (ERCC excision repair 6, chromatin remodeling factor)
- FKBP6 (FK506 binding protein 6)
- GFER (growth factor, augmenter of liver regeneration)
- GTPBP8 (GTP binding protein 8 (putative))
- IKBKB (inhibitor of nuclear factor kappa B kinase subunit beta)
- KCNG4 (potassium voltage-gated channel modifier subfamily G member 4)
- KCNJ6 (potassium inwardly rectifying channel subfamily J member 6)
- KCNJ8 (Potassium inwardly rectifying channel subfamily J member 8)
- KCTD8 (potassium channel tetramerization domain containing 8)
- KYAT3 (kynurenine aminotransferase 3)
- LARP1B (La ribonucleoprotein domain family member 1B)
- LGALSL (galectin like)
- LOC769512 (uncharacterized LOC769512)
- MACIR (macrophage immunometabolism regulator)
- MAPK4 (mitogen-activated protein kinase 4)
- MED13L (mediator complex subunit 13L)
- METTL9 (methyltransferase like 9)
- MKKS (MKKS centrosomal shuttling protein)
- NDUFAF7 (NADH:ubiquinone oxidoreductase complex assembly factor 7)
- NTS (neurotensin)
- NUP153 (nucleoporin 153)
- PFKP (phosphofructokinase, platelet)
- POLD3 (DNA polymerase delta 3, accessory subunit)
- PSEN2 (presenilin 2)
- PTPN3 (protein tyrosine phosphatase, non-receptor type 3)
- RAB8A (RAB8A, member RAS oncogene family)
- RAC1 (ras-related C3 botulinum toxin substrate 1 (rho family, small GTP binding protein Rac1))
- RASA1 (RAS p21 protein activator 1)
- RASGEF1C (RasGEF domain family member 1C)
- RERGL (RERG like)
- RND3 (Rho family GTPase 3)
- RNF13 (ring finger protein 13)
- RTRAF (RNA transcription, translation and transport factor)
- SARM1 (sterile alpha and TIR motif containing 1)
- SEMA5A (semaphorin 5A)
- SLC1A4 (solute carrier family 1 member 4)
- SLC35B3 (solute carrier family 35 member B3)
- SPEF2 (sperm flagellar 2)
- SPTBN1 (spectrin beta, non-erythrocytic 1)
- STAG2 (stromal antigen 2)
- STIM2 (stromal interaction molecule 2)
- SUB1 (SUB1 regulator of transcription)
- TAOK3 (TAO kinase 3)
- TBC1D19 (TBC1 domain family member 19)
- TBC1D9 (TBC1 domain family member 9)
- TIMM21 (translocase of inner mitochondrial membrane 21)
- TMEM144 (transmembrane protein 144)
- TPR (translocated promoter region, nuclear basket protein)
- TRIM13 (tripartite motif containing 13)
- TROVE2 (TROVE domain family member 2)
- TSSC4 (tumor suppressing subtransferable candidate 4)
- TXNDC11 (thioredoxin domain containing 11)
- UGCG (UDP-glucose ceramide glucosyltransferase)
- VGLL4 (vestigial like family member 4)

Predicted targets, score 90 to 100 (30):
- ANP32E (acidic nuclear phosphoprotein 32 family member E)
- ARL8B (ADP ribosylation factor like GTPase 8B)
- AURKB (aurora kinase B)
- BEND4 (BEN domain containing 4)
- CD2AP (CD2 associated protein)
- CDK19 (cyclin dependent kinase 19)
- DNM3 (dynamin 3)
- EPC1 (enhancer of polycomb homolog 1)
- FAM126B (family with sequence similarity 126 member B)
- FAT1 (FAT atypical cadherin 1)
- GNA13 (G protein subunit alpha 13)
- HAPLN1 (hyaluronan and proteoglycan link protein 1)
- IPCEF1 (interaction protein for cytohesin exchange factors 1)
- KRAS (KRAS proto-oncogene, GTPase)
- MESDC2 (mesoderm development candidate 2)
- MTMR6 (myotubularin related protein 6)
- N4BP2 (NEDD4 binding protein 2)
- PIGM (phosphatidylinositol glycan anchor biosynthesis class M)
- PPP2R3A (protein phosphatase 2 regulatory subunit B''alpha)
- SEPTIN4 (septin 4)
- SHISA6 (shisa family member 6)
- SNX1 (sorting nexin 1)
- SPAST (spastin)
- SPIA9 (serpin family A member 1)
- TOB1 (transducer of ERBB2, 1)
- YWHAE (tyrosine 3-monooxygenase/tryptophan 5-monooxygenase activation protein epsilon)
- ZEB1 (zinc finger E-box binding homeobox 1)
- ZFX (zinc finger protein X)
- ZFYVE28A (zinc finger FYVE-type containing 28A)
- ZWILCH (zwilch kinetochore protein)

Transcript models since retired from RefSeq, score 80 or more (73):
XM_003641652, XM_003643054, XM_004934543, XM_004935990, XM_004936633, XM_004936634, XM_004937931, XM_004938814, XM_004938815, XM_004939175, XM_004942106, XM_004942108, XM_004943194, XM_004943195, XM_004943196, XM_004944286, XM_015277834, XM_015278095, XM_015279343, XM_015279350, XM_015279361, XM_015279396, XM_015280597, XM_015281283, XM_015281305,
XM_015281563, XM_015281564, XM_015281565, XM_015281965, XM_015282265, XM_015282266, XM_015282267, XM_015283234, XM_015283498, XM_015284794, XM_015285164, XM_015285561, XM_015285562, XM_015285563, XM_015285564, XM_015285868, XM_015286017, XM_015286093, XM_015286512, XM_015286513, XM_015286594, XM_015286599, XM_015286758, XM_015286786, XM_015286793,
XM_015286800, XM_015286928, XM_015287271, XM_015288398, XM_015288452, XM_015288454, XM_015289465, XM_015289467, XM_015289468, XM_015290423, XM_015290647, XM_015290649, XM_015290656, XM_015290657, XM_015291907, XM_015291913, XM_015291974, XM_015293177, XM_015294568, XM_416296, XM_417330, XM_420680, XM_421638
